microRNA set: GO0005913 cell cell adherens junction
Species: Homo sapiens
Database: miEAA, miRWalk GO mature

microRNAs (85):
- hsa-miR-130b-5p
- hsa-miR-34a-5p
- hsa-miR-204-5p
- hsa-miR-335-5p
- hsa-miR-210-3p
- hsa-miR-217-5p
- hsa-miR-186-5p
- hsa-miR-103a-3p
- hsa-let-7b-5p
- hsa-miR-877-3p
- hsa-miR-124-3p
- hsa-miR-1226-3p
- hsa-miR-92b-3p
- hsa-miR-661
- hsa-miR-138-5p
- hsa-miR-98-5p
- hsa-miR-320b
- hsa-miR-106b-5p
- hsa-miR-532-3p
- hsa-miR-222-3p
- hsa-miR-484
- hsa-miR-183-5p
- hsa-miR-744-5p
- hsa-miR-17-3p
- hsa-miR-215-5p
- hsa-miR-9-5p
- hsa-miR-92a-3p
- hsa-miR-1-3p
- hsa-miR-296-5p
- hsa-miR-505-3p
- hsa-miR-7-5p
- hsa-miR-29a-3p
- hsa-miR-214-3p
- hsa-miR-30c-5p
- hsa-miR-339-5p
- hsa-miR-559
- hsa-miR-93-3p
- hsa-miR-27b-5p
- hsa-miR-196a-5p
- hsa-miR-132-3p
- hsa-miR-145-5p
- hsa-miR-32-5p
- hsa-miR-155-5p
- hsa-miR-193b-3p
- hsa-miR-18a-3p
- hsa-miR-149-5p
- hsa-miR-26b-5p
- hsa-miR-320a-3p
- hsa-miR-1229-3p
- hsa-miR-548b-3p
- hsa-miR-194-5p
- hsa-miR-483-3p
- hsa-miR-135a-5p
- hsa-miR-192-5p
- hsa-miR-423-5p
- hsa-miR-125b-5p
- hsa-miR-100-5p
- hsa-miR-16-1-3p
- hsa-miR-17-5p
- hsa-miR-20a-5p
- hsa-miR-96-5p
- hsa-miR-10a-5p
- hsa-miR-25-3p
- hsa-miR-346
- hsa-miR-421
- hsa-miR-30a-5p
- hsa-miR-766-3p
- hsa-miR-542-5p
- hsa-miR-16-5p
- hsa-miR-296-3p
- hsa-miR-24-3p
- hsa-miR-1296-5p
- hsa-miR-331-3p
- hsa-miR-21-5p
- hsa-miR-324-3p
- hsa-miR-148a-3p
- hsa-miR-212-3p
- hsa-miR-221-3p
- hsa-miR-330-5p
- hsa-miR-216a-5p
- hsa-miR-615-3p
- hsa-miR-200a-3p
- hsa-miR-15b-5p
- hsa-miR-135b-5p
- hsa-miR-27a-3p
